Macrophage, Artery
Homo sapiens, CellMarker 2.0

Cell Ontology: CL:0000235
Papers: Systemic infections cause exaggerated local inflammation in atherosclerotic coronary arteries: clues to the triggering effect of acute infections on acute coronary syndromes. Texas Heart Institute journal 2007 (PMID 17420787) | Calcification locates to transglutaminases in advanced human atherosclerotic lesions. The American journal of pathology 2009 (PMID 19717636) | Extracellular traps derived from macrophages, mast cells, eosinophils and neutrophils are generated in a time-dependent manner during atherothrombosis. The Journal of pathology 2019 (PMID 30506885) | Ontogeny of arterial macrophages defines their functions in homeostasis and inflammation. Nature communications 2020 (PMID 32917889) | Heterogeneity and plasticity in healthy and atherosclerotic vasculature explored by single-cell sequencing. Cardiovascular research 2019 (PMID 31350876) | Intracellular AIBP (Apolipoprotein A-I Binding Protein) Regulates Oxidized LDL (Low-Density Lipoprotein)-Induced Mitophagy in Macrophages. Arteriosclerosis, thrombosis, and vascular biology 2020 (PMID 33356389)
Tissue: Artery
Condition: normal

Marker genes (5):
- CD68 (CD68 molecule): experiment (PMID 17420787, 19717636, 30506885, 33356389); review (PMID 31350876)
- LGALS3 (galectin 3): review (PMID 31350876)
- LYVE1 (lymphatic vessel endothelial hyaluronan receptor 1): reported as LYVE-1; experiment (PMID 32917889)
- MAC3: review (PMID 31350876)
- PF4 (platelet factor 4): experiment (PMID 32917889)
